GO term: phosphatidylinositol-4,5-bisphosphate binding
Species: Drosophila melanogaster
Database: Gene Ontology annotations
Description: Binding to phosphatidylinositol-4,5-bisphosphate, a derivative of phosphatidylinositol in which the inositol ring is phosphorylated at the 4' and 5' positions.
Identifier: GO:0005546
Synonyms: 1-phosphatidyl-1D-myo-inositol 4,5-bisphosphate binding; phosphatidylinositol 4,5-bisphosphate binding; PtdIns(4,5)P2 binding
Parent terms: is a phosphatidylinositol phosphate binding; is a phosphatidylinositol bisphosphate binding
Aspect: molecular function
Evidence codes: IBA biological aspect of ancestor; IDA direct assay; IEA electronic annotation; IMP mutant phenotype; ISS sequence or structural similarity; NAS non-traceable author statement

Genes annotated directly (13):
- Abp1 (Actin binding protein 1): enables, IDA PMID:22467854
- beta-Spec (beta Spectrin): enables, IDA PMID:18287096
- bnk (bottleneck): enables, IDA PMID:24798734
- dia (diaphanous): enables, IMP PMID:23853710
- Exo70 (Exocyst 70): enables, IEA; ISS
- Moe (Moesin): enables, IDA PMID:20519583
- Myd88 (Myd88): enables, IMP PMID:22464168
- Myo31DF (Myosin 31DF): enables, IDA PMID:30467170; IEA
- Myo61F (Myosin 61F): enables, IDA PMID:30467170; IEA
- nwk (nervous wreck): enables, IDA PMID:27601635; IBA
- Sec3 (Secretory 3): enables, ISS; IBA
- SH3PX1 (SH3 and PX domain containing 1): enables, ISS
- snz (snazarus): enables, IMP PMID:31422916

Genes annotated directly: enables, IBA (7):
qua, Svil, Sin1, lap, fliI, Gel, CG15822

Complexes and other annotated entities (1):
- Exocyst: enables, NAS PMID:25453831
